glucan 1,3-alpha-glucosidase activity
Dictyostelium discoideum, Gene Ontology annotations

Catalysis of the hydrolysis of terminal (1->3)-alpha-D-glucosidic links in 1,3-alpha-D-glucans.

Identifier: GO:0033919
Parent terms: is a alpha-glucosidase activity
Aspect: molecular function
Evidence codes: IEA electronic annotation; IMP mutant phenotype

Genes annotated directly (1):
- modA (alpha-glucosidase II): enables, IMP PMID:6361022; IMP PMID:9397534; IEA
